Disease: Adrenal Insufficiency
Species: Homo sapiens
Database: Rat Genome Database disease ontology annotations
Description: Conditions in which the production of adrenal CORTICOSTEROIDS falls below the requirement of the body. Adrenal insufficiency can be caused by defects in the ADRENAL GLANDS, the PITUITARY GLAND, or the HYPOTHALAMUS.
Identifier: DOID:9008622
Synonyms: Adrenal Gland Hypofunction; Adrenal Insufficiencies; Hypoadrenalism
Parent terms: is a adrenal gland disease
Child terms with annotated genes: congenital adrenal insufficiency (1); triple-A syndrome (1); IMAGe syndrome (1); early-onset obesity, adrenal insufficiency, and red hair (1); glucocorticoid deficiency 2 (1); glucocorticoid deficiency 4 with or without mineralocorticoid deficiency (1); glucocorticoid deficiency 5 (1); adrenocorticotropic hormone deficiency (2); X-linked adrenal hypoplasia congenita (1); glucocorticoid deficiency 1 (3); adrenal cortical hypofunction (12); adrenoleukodystrophy (13); Addison's disease (11); Hypoaldosteronism (4)
Evidence codes: EXP inferred from experiment; IAGP association of genotype and phenotype; ISO sequence orthology; TAS traceable author statement

Genes annotated directly (27):
- AAAS (aladin WD repeat nucleoporin): IAGP from ClinVar PMID:11159947
- ABCD1 (ATP binding cassette subfamily D member 1): IAGP from ClinVar PMID:10369742
- AKR1C2 (aldo-keto reductase family 1 member C2): IAGP from ClinVar PMID:25741868
- BAX (BCL2 associated X, apoptosis regulator): ISO PMID:21161352
- BCL2 (BCL2 apoptosis regulator): ISO PMID:21161352
- CD14 (CD14 molecule): ISO PMID:22081818
- CYP11A1 (cytochrome P450 family 11 subfamily A member 1): EXP from CTD PMID:11502818; IAGP from ClinVar
- DMRT1 (doublesex and mab-3 related transcription factor 1): IAGP from ClinVar PMID:25741868
- F8 (coagulation factor VIII): IAGP from ClinVar PMID:19473423
- GNAS (GNAS complex locus): IAGP from ClinVar PMID:11784876
- LY96 (lymphocyte antigen 96): ISO PMID:22081818
- MAGEL2 (MAGE family member L2): IAGP from ClinVar PMID:25473036
- MSR1 (macrophage scavenger receptor 1): ISO PMID:22081818
- NFASC (neurofascin): IAGP from ClinVar
- NR2F2 (nuclear receptor subfamily 2 group F member 2): IAGP from ClinVar PMID:25741868
- NR5A1 (nuclear receptor subfamily 5 group A member 1): EXP from CTD PMID:10369247
- PLA2G2A (phospholipase A2 group IIA): ISO PMID:21161352
- POMC (proopiomelanocortin): TAS PMID:11874690
- PPP2R1A (protein phosphatase 2 scaffold subunit Aalpha): IAGP from ClinVar PMID:25741868
- RAX (retina and anterior neural fold homeobox): EXP from CTD PMID:27941970
- SAMD9 (sterile alpha motif domain containing 9): IAGP from ClinVar PMID:25741868
- SCNN1B (sodium channel epithelial 1 subunit beta): IAGP PMID:7954808
- SGPL1 (sphingosine-1-phosphate lyase 1): IAGP from ClinVar PMID:25741868
- TAF1 (TATA-box binding protein associated factor 1): IAGP from ClinVar
- TBX19 (T-box transcription factor 19): IAGP from ClinVar; IAGP from ClinVar PMID:25741868
- TLR4 (toll like receptor 4): ISO PMID:22081818
- WAC (WW domain containing adaptor with coiled-coil): IAGP from ClinVar PMID:25741868

Further genes annotated to more specific terms (32):
MMP9 NNT PTPN22 ELAC2 SOD2 MMP10 NR0B1 HLA-DRB1 HLA-DQB1 MC2R PEX26 ACOX1 VDR PEX13 IFNG HMOX1 CDKN1C MRAP LONP1 RHCG CIITA CYP11B2 TIMP1 IKZF1 CLEC16A
PEX5 MMP2 LOC106799834 TXNRD2 ACSBG1 WNT4 EP300
